# METHYL ROBUSTONE

Organism: Homo sapiens
Source: DGIdb

Targets (5):
- ALDH1A1 (aldehyde dehydrogenase 1 family member A1): DTC
- CYP3A4 (cytochrome P450 family 3 subfamily A member 4): DTC
- SMN1 (survival of motor neuron 1, telomeric): DTC
- SMN2 (survival of motor neuron 2, centromeric): DTC
- TP53 (tumor protein p53): DTC
